Organism: Homo sapiens
Source: Harmonizome dataset DISEASES Experimental Gene-Disease Association Evidence Scores 2025
Set type: disease
Association: gene-disease associations by integrating evidence from experimental studies
Measurement: genetic association by data aggregation from genome-wide association and other genetic association studies

Genes (50):
BARD1 LMO1 RIC3 STK33 PRL HACE1 CPZ GPR78 TRMT44 HMX1 TUBB3 MC1R TCF25 SPIRE2 FANCA RSRC1 ABCA12 MMP27 MMP7 MMP20 LIN28B SOX15 EIF4A1 SAT2 EFNB3
ATP1B2 CD68 MPDU1 WRAP53 DNAH2 TP53 SHBG FXR2 GABPB2 CERS2 MINDY1 PRUNE1 CDC42SE1 SETDB1 WASL-DT ANXA9 BNIPL C1orf56 MLLT11 HSD17B12 MAGI3 LRIG2 SLK STN1 SH3PXD2A

Gene set: Neuroblastoma
A neuroblastic tumor characterized by the presence of neuroblastic cells, the absence of ganglion cells, and the absence of a prominent Schwannian stroma formation.. A common neoplasm of early childhood arising from neural crest cells in the sympathetic nervous system, and characterized by diverse clinical behavior, ranging from spontaneous remission to rapid metastatic progression and death. This tumor is the most common intraabdominal malignancy of childhood, but it may also arise from thorax, neck, or rarely occur in the central nervous system. Histologic features include uniform round cells with hyperchromatic nuclei arranged in nests and separated by fibrovascular septa. Neuroblastomas may be associated with the opsoclonus-myoclonus syndrome. (From DeVita et al., Cancer: Principles and Practice of Oncology, 5th ed, pp2099-2101; Curr Opin Oncol 1998 Jan;10(1):43-51)|A common neoplasm of early childhood arising from neural crest cells in the sympathetic nervous system, and characterized by diverse clinical behavior, ranging from spontaneous remission to rapid metastatic progression and death. This tumor is the most common intraabdominal malignancy of childhood, but it may also arise from thorax, neck, or rarely occur in the central nervous system. Histologic features include uniform round cells with hyperchromatic nuclei arranged in nests and separated by fibrovascular septa. Neuroblastomas may be associated with the opsoclonus-myoclonus syndrome (MeSH). (Experimental Factor Ontology, EFO_0000621)
